Organism: Rattus norvegicus
Source: Alliance of Genome Resources disease annotations
Evidence codes: IEA electronic annotation

Associated genes (1):
- Pmp22 (peripheral myelin protein 22): implicated via orthology, IEA based on PMP22 (Hsa), Pmp22 (Mmu)

Disease: Charcot-Marie-Tooth disease type 1E
A Charcot-Marie-Tooth disease type 1 that has material basis in autosomal dominant mutation in the peripheral myelin protein-22 gene (PMP22).
Identifier: DOID:0110153
Synonyms: Charcot-Marie-Tooth disease and deafness; Charcot-Marie-Tooth disease-deafness; Charcot-Marie-Tooth disease, demyelinating type 1E; Charcot-Marie-Tooth neuropathy and deafness, autosomal dominant; CMT1E; deafness with Charcot-Marie-Tooth disease
Parent terms: is a Charcot-Marie-Tooth disease type 1; is a autosomal dominant disease; is a sensorineural hearing loss
